Phenotype: Laryngotracheal stenosis
Species: Homo sapiens
Database: Human Phenotype Ontology gene annotations
Identifier: HP:0004894
Parent terms: is a Laryngeal stenosis; is a Tracheal stenosis

Genes with this phenotype in their diseases (5):
- ADAMTSL2 (ADAMTS like 2): geleophysic dysplasia 1 (OMIM:231050, 6/13)
- EXTL3 (exostosin like glycosyltransferase 3): Skeletal dysplasia-T-cell immunodeficiency-developmental delay syndrome (ORPHA:508533, occasional); immunoskeletal dysplasia with neurodevelopmental abnormalities (OMIM:617425, 1/3)
- FLNB (filamin B): Atelosteogenesis type I (ORPHA:1190, occasional)
- SLC26A2 (solute carrier family 26 member 2): diastrophic dysplasia (OMIM:222600)
- SMAD4 (SMAD family member 4): Myhre syndrome (OMIM:139210)
